Organism: Macaca mulatta
Source: Gene Ontology annotations
Aspect: cellular component
Evidence codes: IBA biological aspect of ancestor; IEA electronic annotation

Genes annotated directly (4):
- CFAP65 (cilia and flagella associated protein 65): located in, IEA
- HYDIN: located in, IEA
- SPAG16 (sperm associated antigen 16): is active in, IBA | located in, IEA
- SPAG17 (sperm associated antigen 17): is active in, IBA | located in, IEA

Further genes annotated to more specific terms (1):
- HIGD1A (HIG1 hypoxia inducible domain family member 1A)

GO term: axonemal central apparatus
Part of the 9+2 axoneme, that occurs in most motile cilia, consisting of the pair of two single central microtubules and their associated structures which include the central pair projections, the central pair bridges linking the two tubules, and the central pair caps which are attached to the distal or plus ends of the microtubules.
Identifier: GO:1990716
Parent terms: is a cellular anatomical structure; part of axoneme
Child terms with annotated genes: axonemal central pair (1); axonemal central pair projection (1)
